Relations of Homo sapiens AKIP1 in MSigDB transcription factor motif sets, through Pathway Commons

AKIP1 has its expression controlled by NRF1.